GATAD1
Homo sapiens, miEAA, NPInter mature

microRNAs (44):
hsa-miR-1178-3p hsa-miR-1261 hsa-miR-129-1-3p hsa-miR-129-2-3p hsa-miR-1299 hsa-miR-146a-3p hsa-miR-148a-3p hsa-miR-193a-3p hsa-miR-200b-3p hsa-miR-200c-3p hsa-miR-2116-3p hsa-miR-22-3p hsa-miR-26b-3p hsa-miR-29a-3p hsa-miR-3116 hsa-miR-3121-3p hsa-miR-3135a hsa-miR-3140-3p hsa-miR-3144-3p hsa-miR-3158-3p hsa-miR-3176 hsa-miR-373-3p hsa-miR-375-3p hsa-miR-4273 hsa-miR-429
hsa-miR-466 hsa-miR-512-3p hsa-miR-518c-3p hsa-miR-518d-3p hsa-miR-518e-3p hsa-miR-518f-3p hsa-miR-519a-3p hsa-miR-519b-3p hsa-miR-519c-3p hsa-miR-520c-3p hsa-miR-522-3p hsa-miR-523-3p hsa-miR-526a-5p hsa-miR-584-5p hsa-miR-589-3p hsa-miR-607 hsa-miR-616-3p hsa-miR-767-3p hsa-miR-875-3p
